Organism: Homo sapiens
Source: Enrichr library Rummagene transcription factors
Set type: gene sets mined from supplementary tables of open-access papers
Resource: https://rummagene.com/

Genes (1230):
RACGAP1, NDST1, ANKRD16, LBH, SV2A, NRIP1, MTA3, CCDC171, TMEM268, CIRBP, VANGL1, TRAPPC12, PMM2, DHRS2, ADAMTS6, UBIAD1, FABP5P3, SLC40A1, PDK3, FKBP1C, ATP2B4, MMP1, RNF213, TNFSF4, TST,
SGO1, CYP4V2, FOXD4, MTMR14, ZNF410, CCT5, TIGAR, CCNG2, IFT88, LRRIQ1, WDR74, BPGM, GABRP, PLK2, TNFRSF10A, HNRNPA3, ZFAND4, EGLN1, P4HA1, EPM2A, MGLL, RDM1, NRAS, KRTAP2-4, TCEA2,
PSKH1, CDCA3, DIS3L, PATJ, VWCE, BCL3, RIMS3, FNDC3B, ANO6, FST, GBE1, ACTRT3, PRKCE, CHURC1-FNTB, SYNM, RASGRP3, TM7SF2, GAD1, CRYZL1, DCTN5, SAYSD1, ZNF208, RUMY4, LAMA2, GNAI1,
VEGFC, CDR2, AMN1, ST7L, EGFR, IFI35, ITGB6, LIX1L, RBBP8, USP18, ADM2, NCAPG2, PJA2, SLC29A3, MBOAT2, CD44, TRANK1, NRROS, MACF1, SLC35F6, PPM1E, IL17D, ANKRD2, GALE, FNTB,
SPAG5, TSEN54, NUP93, CD177, SLC71A2, BRME1, SMC4, KNSTRN, SIX4, B3GNT3, ST6GALNAC5, SLC43A1, GNPTAB, SLPI, EIF2S2, PSAT1, LGALS9C, CTSV, RRM2, ADAMTS12, MAT2A, GPRC5B, PPP1R10, HELZ2, ZP1,
CKAP2L, AAR2, POLR1F, NSD2, CDKN1A, SYNJ2, UBE2Q1, DUSP2, DIP2B, FOXD4L4, DHRS4, PSTK, RICTOR, ANKRD10, PVR, PARM1, ZNF836, P2RX7, TACC2, DESI2, IL1RAP, TTC28, RPL28, CYCS, SH3PXD2B,
HIF1AN, IKBIP, RAD54B, FNDC11, TNFRSF10B, U2AF1, EIF5, DNAJB12, KLF6, ZZEF1, VPS4A, KCNC4, CXCL11, NDUFAF4, OSBPL6, FOXO1, AASS, FZD5, BUB3, SOBP, ATP1B1, TJAP1, LRIG1, ZSCAN25, ATF7IP,
STOX2, NOS1AP, EIF2AK2, IMP4, CCDC97, SLC30A1, SRSF6, LIN52, NUDT13, ITPRIPL1, ANLN, FANK1, ESRP1, EFHD2, CA11, MTFR1L, XK, CEP104, PRDM11, CAPN2, ARL6IP5, PAPPA, CLN3, ZNF558, COA7,
ABHD6, BORCS8-MEF2B, PRDM10, OASL, DDX28, PML, RAB3B, ATP6V0E2, MED29, PRKAB2, FAM89A, ATXN7L1, IFNL1, IFT81, MOCS1, L3MBTL2, MTRF1L, ZNF286A, ID1, SPRR2E, PDXDC2P, PPP2R5C, CUEDC1, ELL3, RER1,
AHNAK, RABIF, GMPR, NSMCE3, FRY, IFIT1, PTTG1, CDKN2D, EPB41L2, CTAGE15, PSG3, CLDN23, PTPRJ, NOP58, KLHDC9, CEP126, OSMR, ABTB2, HMMR, E2F8, TIFA, SLC1A5, CYP2J2, HBE1, ZNF697,
DNAJC11, DUSP10, IFITM2, NKTR, EPB41L4B, PXN, SLC30A6, AKR1B1, RNF150, POLR3H, BNIP3L, SPRR2B, DHX33, PSG8, TNFRSF10C, HBG2, KLRC2, PPP1R3F, SEC24B, SRSF8, CUZD1, VPS13D, ARHGAP11A, CCDC86, MEF2A,
TMEM115, PCK2, TRIB3, FUT8, AIF1L, SNX11, LGALS1, CNN3, ZFP36L1, ZFP82, TOE1, SNX3, ADAMTSL4, TOB2, THEM4, ST6GAL1, PTTG3P, DHFR2, FADS3, YRDC, PLPP3, STARD8, CTAGE8, ANKRD37, CABP4,
SUGP2, SLC7A11, RPL22L1, ATAD2, DNAJA1, TTPAL, STEAP3, AKAP8L, SPNS3, PGD, AFF1, CAMK2N1, HACD4, ISG15, PDK1, GON4L, SERPINB5, E2F6, OVOL1, FLAD1, PARP6, STARD13, HBP1, FOXD4L5, NFKBIA,
SLC26A6, GEM, FCF1, TFF2, DYSF, FANCF, CIDEC, ZKSCAN2, OAS1, SPA17, XAF1, TFCP2L1, PRPF18, ZDHHC5, LTO1, POMP, DCP1B, RAB8B, MKRN3, LTB, SACK1A, CSTF3, OPLAH, TLR1, METTL1,
FXYD3, PLTP, TTLL1, N4BP1, BTBD3, EEFSEC, LAMP3, MAGEA9B, FOXD4L6, CHRNA10, IRF7, HERC1, PHTF2, RTL6, BCLAF1, KATNAL1, TRIM21, KHDC1L, POU6F1, SDR42E1, RDH10, OSTM1, KRT83, SLC25A33, ICA1L,
RAD51D, PRXL2A, ZNF777, TTL, SERPINA3, TCTN1, MUL1, ADAP2, UBE2B, MIA2, ZNF99, GRK3, SESN2, MZT2B, CDK19, AFAP1L2, ZKSCAN1, AGPAT3, GATA6, ADAM19, FAM78A, BRMS1, GLS, DRAP1, BNC1,
TMEM45A, ACO1, TGFBR2, FOXE1, CABLES1, FBXW8, GPT2, ACOX1, FMN1, CAPRIN2, PEAR1, STC2, SCEL, KIF20A, APBA2, FOXRED2, ASB1, RUMY1, PHLDA1, ASNS, ATF7, ZFP14, C5, PXDC1, LPP,
MASTL, BHLHE40, S1PR5, SENP7, UBQLN1, MRPL49, TRIM35, MAGEA6, ODAD4, TICRR, PATZ1, MEIS2, LRRFIP1, CYP26A1, MEIS3P1, CEP170, P3H2, NCOA5, MR1, ZNF91, SLC9A1, PHF14, MAGEA8, HNRNPLL, PAM,
BCAS3, PIGC, ARHGEF11, KLF7, VMP1, LACTB, KRT86, ASPM, EPC1, CXCL1, MAGEA10, INHBB, CXXC4, DIS3L2, RUMY3, PSPH, TAP1, JADE2, KLHL15, PHLDB2, BCL2A1, GTPBP4, NLRP2, DUS3L, CTSL,
MOCS3, UBE2L6, BTC, ARHGAP25, NUP210, EYA3, OAS2, TP53RK, CREBZF, CEACAM7, KCTD13, MFSD12, APOL6, FBXO10, ISG20, NDUFC2, CLIC6, MB, NFKBIZ, FAM20B, TNFSF9, GRAMD2A, TPM1, THBS1, MYBL1,
WDR46, GALNT18, METAP1D, ABT1, ZNF878, TRAPPC2L, DDX46, P2RX4, SLC7A1, SOX12, TMEM18, CERT1, REC8, TIMM44, NOL6, MMD, PSMC3IP, LGALS3BP, HMGA2, AKT3, PSG9, GLT8D2, XPO5, TLN2, NLRP7,
SLC25A27, THSD4, DNASE2, MMACHC, NDUFAF6, CDX2, ABCC3, CD47, NUDCD3, DISP1, RAB42, BATF2, CFAP410, ZBTB20, POLR1B, EXOSC6, MSANTD3, DONSON, TMEM86A, RBPMS, RGL1, SDCBP, IFI27, CCDC117, FKBP1A,
GTF2IRD2B, CCDC191, GDF15, KLRC1, OLR1, BUB1, ZNF557, ARMCX2, ARRDC3, SEC31B, PRP4K, RAI1, ZBTB22, GOT1, CDKN1B, SLC5A12, GPSM2, ZNF729, PUS1, FAM162A, B3GNT5, MX2, USP41P, NCK1, ITGB7,
MRAS, CCNB1, HILPDA, SPRR2D, CAB39, KIF15, TEX264, KLHDC7B, ZBTB11, CTPS1, TMEM217B, MFGE8, MICA, SLC27A2, RSRC2, CRYZ, SRPX2, GALNT10, CENPW, DIP2C, VCL, SP110, PTGR2, NKIRAS2, TRIM59,
SLC6A9, RNF166, NAGPA, P2RY2, ZNF880, CLTRN, FANCI, SLC1A4, TP63, SH2B3, MYCBP, SCG5, PMS2, IL36RN, GPRIN2, ZMYND8, IFI27L2, RSAD2, TNFAIP2, SVIL, HERC6, LIPA, CCNQ, ALDH1A3, TMCO4,
PTGER4, ZBTB39, TSPAN14, HEXIM1, TMEM62, PLK4, CNTNAP3, EPG5, CEP78, CA9, THEMIS2, RHBDL2, ALOX5AP, KRT19, FGD6, OXNAD1, ZNF143, CSRP2, KCNG1, TRA2A, ANG, NCOA7, TDG, TAP2, HOXA7,
CCDC183, ABCF2-H2BK1, ORM2, PDXDC1, PLAT, ZNF286B, RIPK1, UROS, TM6SF1, SPRING1, HYCC1, DFFA, PDK4, BNIP3, CENPE, CCNA2, PRKAB1, BEX1, HSPA4L, BYSL, RAB11FIP1, ZNF841, SMC5, BZW1, OGA,
ZNF296, SPTB, IFNL3, FBXO32, CTAGE6, DLX2, TIGD3, RSRP1, APOL1, TNIP3, TMEM150A, STAT1, COQ9, GBA2, BTNL2, MFAP3L, PTPRE, TWIST1, POFUT4, KIAA0319L, HTATIP2, ADGRB3, CYP2U1, REEP1, MFSD2A,
PTTG2, CATSPER2, OSR2, ALDH1L2, PER2, IFI44, JADE1, PIK3CD, SEMA3C, ABCF2, MLLT6, MYB, FKRP, PIF1, DPYD, CENPF, TTC39B, RASSF4, IFI44L, SHMT2, WARS1, YY1AP1, KRT81, EPAS1, TRAPPC6A,
ENO2, CCDC34, PYCR1, NUPR1, BST2, DDX49, FUT1, KRT80, GALNS, ITGA6, ENPP6, TRIM26, MEIS3P2, CCT6B, GPHN, PRTG, TADA1, NUF2, TNFAIP3, CSF2, CFAP92, FAM222A, DHX58, PODXL, PPP1R15A,
LGALS9, SPRR2G, RPL31, CABLES2, RTP4, FAXDC2, NNMT, ACOT2, UTRN, CHORDC1, IFIT1B, ABHD11, VNN1, SERPINA1, TSPAN2, KRTAP2-1, APOL2, SGF29, L3MBTL1, PTAFR, PYCR2, CREB5, TUBAL3, RECK, RNF43,
WDR26, CPOX, MNS1, CFH, ARSG, ADGRV1, HBG1, CAPG, FABP5, CEP295, DGAT2, ADD1, ZNFX1, LUC7L3, LGALS9B, CHDH, SDC4, ROR2, LURAP1L, GUCY1A1, ATP8B1, SLC3A2, ASS1, ADAM8, TCN2,
MZT2A, IFI27L1, B3GALNT1, SAXO6, TNFAIP8, CEACAM5, STOX1, NDUFC2-KCTD14, URB2, CTAGE1, IFITM1, CDKN3, SH3RF1, SLC39A10, MSN, MAGEA4, RSL1D1, FEZ1, PAOX, P2RY6, MALT1, MNDA, DHRS4L2, TRIM69, PGPEP1,
RAB24, METTL22, BACE1, KHDC4, RIGI, ZBED3, BUB1B, IRF9, SLC25A37, EPSTI1, CARD9, SKP1, MTHFR, CTH, DLGAP5, PRKDC, DGCR8, TLCD3A, FRMD4A, CAB39L, GPC6, TMCC3, TUBGCP3, ZNF48, BANK1,
BIRC3, TACO1, PSG6, ITGAV, NAV3, DTNBP1, EXOG, ERO1A, DIDO1, ACOT1, PSG1, NPPB, FSD1L, ZNF184, ASPHD2, IRAK1BP1, DUSP8, SH3TC2, GTPBP2, HSH2D, MPPE1, IFIT2, SAT1, ANGPTL4, BBS12,
MKS1, FLNB, PHGDH, LPCAT2, NCAPG, TYSND1, USP36, CBX4, FOSB, TBX19, CYFIP2, SMAD3, TBCC, SIGLEC15, ACYP1, CENPA, WIPF1, TIMP4, ZNF354B, SLC15A3, SRPRB, ZNF35, PSG7, COX7B, PRRC1,
EEIG2, SH3GL1, LMBRD2, TXNL4B, ZNF318, ILF3, KIF11, RIN3, NAV2, GFOD1, BICD1, TMEM182, IFITM3, MUC4, VMA12, AKNA, TPRA1, SRSF3, CEBPG, DNHD1, TAF9B, ABHD12, P4HTM, AOX1, PTPN13,
BEX2, CYP11A1, ORM1, BCOR, NDRG1, SPRR2A, VEGFA, SMS, JRK, PRKCA, ZC3H8, PBX4, COL27A1, TCFL5, MRPL58, TARDBP, SEC24A, HES1, GFPT2, AGBL5, LEAP2, SPATA17, ACAP1, ZBTB26, SLC22A23,
CRACD, VPS53, KRT16, KIF1B, PRR15, CTAGE9, MDH2, SEC23A, SETMAR, STYK1, SLC31A1, SLC5A6, SYNE4, ATMIN, MMAB, CENPI, MTSS1, FEM1A, CHML, KHDC1, KRTAP2-2, PHLDA2, ODAPH, ROPN1L, PCF11,
TMEM140, GKAP1, SPC24, CEP70, SAP30BP, DAAM1, ARID5B, TGFBI, RNF41, MICB, ECI2, ANTXR2, MPZL2, PEX11A, FGF1, ITGA5, CDKN2C, MMS22L, CENPK, SACK1D, NAPA, GBA1, MTAP, IL7, RNF145,
RRP12, KCNS1, ATF6, FPGS, LYPD6, TMEM154, PTGES3, TMEM38A, CDH7, CXCL2, SRGAP1, HNRNPH1, FOXK1, MPRIP, CHKA, PADI2, APOC1, TCEAL3, SALL4, RNASE4, BCL2L11, PLOD2, CLEC2D, PRMT2, MAGEA11,
HSPA5, DACT1, NXF1, GALNT16, ZC3HAV1, VTI1A, CMTM7, CREB3, NEK2, MX1, SPX, PPFIA4, PDGFC, SLC46A1, P4HA2, THEM6, TBC1D20, INSIG2, SREBF1, DHRS4L1, ECT2, FAM217B, CYB5D2, LMTK1, STON1,
SERTAD1, MEIS3, MEPCE, PRR3, RRP15, PFKFB4, ITPRID2, GPATCH2L, TMC4, IGFBP6, MAGEA3, PTPRS, NKX2-5, BCL2L14, NOSIP, CTAGE4, CD59, CXCL3, VAMP4, LHX6, NRBP2, DST, TRIM52, TMEM107, CEBPA,
SYNPO2, ALKBH2, PFKFB3, TIAM2, SPRR2F, SPAG9, HMGB2, LENG1, HPS3, SAMD9L, POLQ, GM2A, COL8A1, USP11, RPS6KA2, TIMM10B, FRK, THAP11, CNOT8, GRPEL1, PDE4C, JDP2, MTHFD2, GTF2IRD2, ST3GAL6,
ELK3, NF1, SUN3, ALDH2, RNF135, SEC22A, ACYP2, FAAP20, ZNF267, GLDN, IFFO1, TTC19, DOCK8, HEYL, HDAC4, ZNF107, UBD, PTPRF, CFLAR, TNFRSF10D, ZNF473, COG8, MRM3, OAS3, PPIE,
STON1-GTF2A1L, RBM38, DEPP1, PROSER3, CORO6, TUBB6, SLC22A15, IFNL2, MLXIP, NUP98, PLEKHA4, TMTC4, KIF18A, KBTBD3, FOXD4L1, MAP3K8, MMP17, SERPING1, ITGA1, FBXO3, UQCR10, LRRC41, KRTAP2-3, POLR1G, FOXD4L3,
RUMY2, CLK4, ACTR3, CLK1, NEK8, CYP24A1, FBXL2, PYGB, YPEL2, GSTZ1, CEACAM6, ATP2C2, HFE, TREX1, CCDC82, TMEM184C, HMGN3, SLC38A1, INTU, FHOD3, DLG1, SERPINB8, CNTNAP3B, LDHA, PPIG,
MAGEA9, LONRF2, RCL1, ZNF217, SDR16C5, DLX4, CEACAM1, TRIM68, LCMT2, AHRR, CNTNAP3C, ZNF292, MCPH1, SDF2L1, LMO2, KMT2C, TGM2, CEP57L1, ZNF207, FBXO27, POGLUT1, ATF2, TMEM185A, RPUSD3, FBXO31,
MEF2B, SMPDL3B, TAFA3, DNAJB5, BLTP3A, KLRC4, MYBBP1A, TCEAL5, TMED1, PSG4, IFT27, WDR43, SERPINB7, DHFR, BFSP1, PYHIN1, SLC19A1, TMEM217, ZSWIM5, PKD1L2, NFE2L1, ALDH1B1, SLC6A15, FAS, SPICE1,
ZNF263, TMEM127, CBS, AEN, NOL4L

Gene set: PMC3290552-pone.0032232.s006.xls-MUC4-KD Vs Mock-Unnamed 3 AR
Study: PMC3290552
